GO term: cardiac muscle cell differentiation
Species: Macaca mulatta
Database: Gene Ontology annotations
Description: The process in which a cardiac muscle precursor cell acquires specialized features of a cardiac muscle cell. Cardiac muscle cells are striated muscle cells that are responsible for heart contraction.
Identifier: GO:0055007
Synonyms: cardiomyocyte differentiation
Parent terms: is a cardiocyte differentiation; is a striated muscle cell differentiation; part of cardiac muscle tissue development
Child terms with annotated genes: atrial cardiac muscle cell differentiation (1); ventricular cardiac muscle cell differentiation (4); cardiac muscle cell development (26); cardiac pacemaker cell differentiation (8); cardiac muscle cell fate commitment (4); His-Purkinje system cell differentiation (2)
Aspect: biological process
Evidence codes: IBA biological aspect of ancestor; IEA electronic annotation

Genes annotated directly (1):
- MYOCD (myocardin): involved in, IBA; IEA

Genes annotated directly: involved in, IEA (9):
SIK1, TBX5, BMP2, MESP1, ASB2, ZNF592, BMP4, KDM6B, GREM1

Further genes annotated to more specific terms (27):
ACTN2, ACVR1, ALPK2, BMP10, BMPR1A, CSRP3, CXADR, FHOD3, HEY2, IRX3, ISL1, LRRC10, MAML1, MYH11, NEBL, NKX2-6, NRAP, PDGFRA, PDGFRB, PLEC, PRICKLE1, PROX1, SHOX2, TBX18, TBX3,
TTN, WNT3A
